# UCUGUCU

Organism: Homo sapiens
Source: miEAA, miRBase Seed family mature

microRNAs (1):
hsa-miR-6888-3p
